Organism: Homo sapiens
Source: miEAA, NPInter mature

microRNAs (1):
hsa-miR-134-5p

microRNA set: AC016722.2
